GO term: establishment of cell polarity involved in ameboidal cell migration
Species: Canis lupus familiaris
Database: Gene Ontology annotations
Description: The specification and formation of anisotropic intracellular organization that contributes to the self-propelled directed movement of an ameboid cell.
Identifier: GO:0003365
Parent terms: is a establishment of cell polarity; part of ameboidal-type cell migration
Aspect: biological process
Evidence codes: IBA biological aspect of ancestor; IEA electronic annotation

Genes annotated directly (3):
- AMOT (angiomotin): involved in, IBA; IEA
- AMOTL1 (angiomotin like 1): involved in, IEA
- AMOTL2 (angiomotin like 2): involved in, IBA; IEA
